microRNA set: EIF2S1
Species: Homo sapiens
Database: miEAA, miRTarBase mature

microRNAs (48):
hsa-miR-6809-3p, hsa-miR-30c-5p, hsa-miR-4677-5p, hsa-miR-302e, hsa-miR-4753-3p, hsa-miR-520a-3p, hsa-miR-520b-3p, hsa-miR-4804-3p, hsa-miR-4777-3p, hsa-miR-302b-3p, hsa-miR-21-5p, hsa-miR-106b-5p, hsa-miR-20a-5p, hsa-miR-302d-3p, hsa-miR-302b-5p, hsa-miR-6739-3p, hsa-miR-7156-5p, hsa-miR-130b-5p, hsa-miR-376c-5p, hsa-miR-520c-3p, hsa-miR-4720-3p, hsa-miR-93-5p, hsa-miR-106a-5p, hsa-miR-30b-5p, hsa-miR-372-3p,
hsa-miR-2117, hsa-miR-4282, hsa-miR-222-3p, hsa-miR-526b-3p, hsa-miR-302c-3p, hsa-miR-302d-5p, hsa-miR-3973, hsa-miR-375-3p, hsa-miR-548c-3p, hsa-miR-520h, hsa-miR-302a-3p, hsa-miR-17-5p, hsa-miR-520d-3p, hsa-miR-875-5p, hsa-miR-520f-3p, hsa-miR-373-3p, hsa-miR-4273, hsa-miR-192-5p, hsa-miR-376b-5p, hsa-miR-520e-3p, hsa-miR-519d-3p, hsa-miR-520g-3p, hsa-miR-20b-5p
